microRNA set: PDXK
Species: Homo sapiens
Database: miEAA, NPInter mature

microRNAs (5):
- hsa-miR-16-1-3p
- hsa-miR-27b-3p
- hsa-miR-506-3p
- hsa-miR-744-3p
- hsa-miR-760
